Set: PMC7016612 F2
Species: Homo sapiens
Database: Enrichr library PFOCR Pathways 2023
Study: PMC7016612
Set type: genes read from a pathway figure of a published paper
Resource: https://pfocr.wikipathways.org/

Genes (11):
- MDC1 (mediator of DNA damage checkpoint 1)
- CDK4 (cyclin dependent kinase 4)
- CDC25A (cell division cycle 25A)
- BAX (BCL2 associated X, apoptosis regulator)
- DMC1 (DNA meiotic recombinase 1)
- CDK2 (cyclin dependent kinase 2)
- ATM (ATM serine/threonine kinase)
- BCL2 (BCL2 apoptosis regulator)
- BRCA2 (BRCA2 DNA repair associated)
- CDK1 (cyclin dependent kinase 1)
- RAD51 (RAD51 recombinase)
